GO term: positive regulation of somatostatin secretion
Species: Mus musculus
Database: Gene Ontology annotations
Description: Any process that increases the rate, frequency, extent of the regulated release of somatostatin from secretory granules in the D cells of the pancreas.
Identifier: GO:0090274
Parent terms: is a regulation of somatostatin secretion; is a positive regulation of peptide hormone secretion
Regulates: positively regulates somatostatin secretion
Aspect: biological process
Evidence codes: IBA biological aspect of ancestor; IEA electronic annotation; ISO sequence orthology

Genes annotated directly (4):
- Adcyap1 (adenylate cyclase activating polypeptide 1): involved in, ISO
- Cckar (cholecystokinin A receptor): involved in, ISO
- Cckbr (cholecystokinin B receptor): involved in, ISO
- Sct (secretin): involved in, IBA; ISO; IEA
